microRNA: mmu-miR-496b
Species: Mus musculus
Database: DIANA-TarBase v9

Targets supported by HITS-CLIP (1):
- Ecpas (Ecm29 proteasome adaptor and scaffold)
